Gene list: Cocaine dependence
Species: Homo sapiens
Database: Enrichr library Jensen DISEASES
Set type: genes associated with a disease
Resource: http://diseases.jensenlab.org/

Genes (22):
CHRNA3, CHRNA5, CHRNA6, CHRNB3, CHRNB4, CLOCK, CPLX3, CPLX4, DRD2, DRD3, FAM53B, GRM2, INTS8, KCNK15, MANEA, MAOB, OPRD1, OPRK1, OPRM1, SLC18A2, SLC6A3, SLC6A4
